Organism: Rattus norvegicus
Source: Gene Ontology annotations
Aspect: biological process
Further genes annotated only to more specific terms: 326
Evidence codes: IBA biological aspect of ancestor; IEA electronic annotation; ISO sequence orthology; ISS sequence or structural similarity

Genes annotated directly (7):
- Amh (anti-Mullerian hormone): involved in, IEA; IBA
- Fgf8 (fibroblast growth factor 8): involved in, IEA; ISO
- Irx5 (iroquois homeobox 5): involved in, ISO
- Nanog (Nanog homeobox): involved in, ISO
- Nr0b1 (nuclear receptor subfamily 0, group B, member 1): involved in, ISS; ISO
- Sall1 (spalt-like transcription factor 1): involved in, IEA; ISO
- Wt1 (WT1 transcription factor): involved in, ISS; ISO

Genes annotated directly: acts upstream of or within, ISO (6):
Cga, Hesx1, Osr1, Rdh10, Six3, Wdr19

Genes annotated directly: involved in, IEA (5):
- Bcl2l2 (Bcl2-like 2)
- Kdr (kinase insert domain receptor)
- Kit (KIT proto-oncogene receptor tyrosine kinase)
- Mfn1 (mitofusin 1)
- Mfn2 (mitofusin 2)

GO term: gonad development
The process whose specific outcome is the progression of the gonad over time, from its formation to the mature structure. The gonad is an animal organ that produces gametes; in some species it also produces hormones.
Identifier: GO:0008406
Synonyms: gonadogenesis
Parent terms: is a animal organ development; is a reproductive structure development; part of development of primary sexual characteristics
Child terms with annotated genes: male gonad development (216); female gonad development (159); gonad morphogenesis (2)
